Organism: Macaca mulatta
Source: Gene Ontology annotations
Aspect: molecular function
Evidence codes: IBA biological aspect of ancestor; IEA electronic annotation

Genes annotated directly (1):
- GART (phosphoribosylglycinamide formyltransferase, phosphoribosylglycinamide synthetase, phosphoribosylaminoimidazole synthetase): enables, IEA; IBA

GO term: phosphoribosylformylglycinamidine cyclo-ligase activity
Catalysis of the reaction: 2-(formamido)-N(1)-(5-phospho-D-ribosyl)acetamidine + ATP = 5-amino-1-(5-phospho-D-ribosyl)imidazole + ADP + 2 H+ + phosphate.
Identifier: GO:0004641
Parent terms: is a cyclo-ligase activity
